# nurse cell ring canal

Organism: Drosophila melanogaster
Source: Alliance of Genome Resources curated wild-type expression

Cytoplasmic bridge that connects a nurse cell to other nurse cells or oocyte.

Genes expressed here (6):
- Arp3 (Actin-related protein 3): (oogenesis stage S9, in situ reporter) PMID:11854308
- Arpc3B (Actin-related protein 2/3 complex, subunit 3B): (oogenesis, western) PMID:11854308
- hts (hu li tai shao): (oogenesis stage S4, immunohistochemistry) PMID:7925006; (adult stage, immunohistochemistry) PMID:7925006; 18 more
- kel (kelch): (oogenesis stage S4, immunohistochemistry) PMID:7925006; (oogenesis stage S13B, immunohistochemistry) PMID:7925006; 22 more
- Lasp (lasp): (oogenesis, immunohistochemistry) PMID:19036801
- par-1 (par-1): (adult stage, immunohistochemistry) PMID:10830165; (oogenesis, immunohistochemistry) PMID:10830165

Further genes annotated to more specific terms (1):
cher

Identifier: FBbt:00004879
Parent terms: is a ring canal; is a female-specific anatomical entity; part of female germline cyst
Child terms with annotated genes: nurse cell ring canal rim (1)
